# Indomethacin analog 3

Organism: Homo sapiens
Source: Probes & Drugs

Targets (5):
- AKR1C1 (aldo-keto reductase family 1 member C1): biochemical pActivity 4.0
- AKR1C2 (aldo-keto reductase family 1 member C2): biochemical pActivity 4.03
- AKR1C3 (aldo-keto reductase family 1 member C3): biochemical pActivity 6.47
- AKR1C4 (aldo-keto reductase family 1 member C4): biochemical pActivity 4.9
- AR (androgen receptor): cellular pActivity 9.85
